Organism: Homo sapiens
Source: Alliance of Genome Resources disease annotations
Evidence codes: IAGP association of genotype and phenotype; IEA electronic annotation

Associated genes (1):
- ATP5F1D (ATP synthase F1 subunit delta): implicated via orthology, IEA based on ATPsynδ (Dme) | implicated, IAGP

Disease: mitochondrial complex V (ATP synthase) deficiency nuclear type 5
A mitochondrial complex V (ATP synthase) deficiency that has material basis in homozygous mutation in the ATP5F1D gene on chromosome 19p13.3.
Identifier: DOID:0070463
Synonyms: ATP5F1D-RELATED CONDITION; MC5DN5; MITOCHONDRIAL COMPLEX V (ATP SYNTHASE) DEFICIENCY, ATP5F1D TYPE
Parent terms: is a autosomal recessive disease; is a mitochondrial complex V (ATP synthase) deficiency
